# Enterocolitis, Necrotizing

Organism: Homo sapiens
Source: Harmonizome dataset CTD Gene-Disease Associations
Set type: disease
Association: gene-disease associations by manual literature curation
Measurement: association by literature curation

Genes (26):
- ENO1 (enolase 1)
- SNAI3 (snail family transcriptional repressor 3)
- HBEGF (heparin binding EGF like growth factor)
- LGALS2 (galectin 2)
- CRYL1 (crystallin lambda 1)
- PARK7 (Parkinsonism associated deglycase)
- TLR4 (toll like receptor 4)
- OAT (ornithine aminotransferase)
- LTF (lactotransferrin)
- SORD (sorbitol dehydrogenase)
- ACADM (acyl-CoA dehydrogenase medium chain)
- ALDH2 (aldehyde dehydrogenase 2 family member)
- SOD2 (superoxide dismutase 2)
- TUBB (tubulin beta class I)
- HSPA9 (heat shock protein family A (Hsp70) member 9)
- NOS3 (nitric oxide synthase 3)
- AKR1A1 (aldo-keto reductase family 1 member A1)
- NOS2 (nitric oxide synthase 2)
- PECAM1 (platelet and endothelial cell adhesion molecule 1)
- CEBPA (CCAAT enhancer binding protein alpha)
- MPO (myeloperoxidase)
- ADIPOQ (adiponectin, C1Q and collagen domain containing)
- CASP6 (caspase 6)
- INS (insulin)
- SCD (stearoyl-CoA desaturase)
- GSK3B (glycogen synthase kinase 3 beta)

Link: http://ctdbase.org/detail.go?type=disease&acc=MESH:D020345
